# Pierson syndrome

Organism: Caenorhabditis elegans
Source: Alliance of Genome Resources disease annotations
Evidence codes: IEA electronic annotation

A syndrome characterized by nephrotic syndrome with diffuse mesangial sclerosis, proteinuria, microcoria, absence of the pupillary dilator muscle in the iris, ciliary muscle atrophy, and abnormal eye development with lens-shape, retinal and corneal anomalies that has material basis in homozygous or compound heterozygous mutation in the LAMB2 gene on chromosome 3p21.

Associated genes (2):
- tns-1 (Tensin homolog): implicated via orthology, IEA based on Tns2 (Mmu)
- lam-1 (Laminin subunit beta-1): implicated via orthology, IEA based on LAMB2 (Hsa), Lamb2 (Mmu)

Identifier: DOID:0060852
Synonyms: congenital nephrotic syndrome with ocular abnormalities and congenital myasthenic syndrome; microcoria and congenital nephrotic syndrome; microcoria-congenital nephrosis syndrome; microcoria-congenital nephrotic syndrome
Parent terms: is a autosomal recessive disease; is a nephrotic syndrome; is a pupil disease; is a Multiple Abnormalities; is a Eye Abnormalities
